Life stage: 299 min post first-cleavage Ce
Species: Caenorhabditis elegans
Database: WormBase development annotations
Description: The time period encompassing the 299th minute post first cleavage at 20 Centigrade with respect to Sulston's lineage tree.
Identifier: WBls:0000410
Parent terms: is a occurrent; is a C. elegans life stage occurring during enclosing embryo; part of enclosing embryo Ce

Genes expressed at this stage: WBPaper00040986 (72):
alr-1, ama-1, attf-4, B0310.2, C25D7.10, C50F7.5, cdc-5L, ceh-16, ceh-21, ceh-32, ceh-36, ceh-41, ceh-43, cep-1, cnd-1, dhhc-10, die-1, dpy-31, dsl-1, eef-1A.1, egl-27, egl-5, elt-1, elt-6, eor-1,
F16B12.6, F21D5.9, fkh-4, gadr-1, ges-1, glp-1, lin-11, lin-26, lin-32, lin-39, lsy-27, mab-5, madf-10, mir-57, mnm-2, moe-3, myrf-2, nfyb-1, nhr-171, nhr-23, nhr-25, nhr-49, nhr-68, nhr-69, pal-1,
pbrm-1, pgp-3, pha-4, pros-1, R144.3, rad-54.L2, rbm-26, saeg-2, sdz-28, sma-9, sup-37, swsn-7, T22C8.3, tbx-11, tbx-8, tbx-9, tlp-1, tps-2, ttx-3, unc-130, vab-7, zip-8
